Organism: Homo sapiens
Source: GenCC gene-disease validity submissions

Genes (1):
- POLD1 (DNA polymerase delta 1, catalytic subunit): moderate (autosomal dominant, Ambry Genetics); strong (autosomal dominant, Genomics England PanelApp); strong (autosomal dominant, Labcorp Genetics (formerly Invitae)) PMID:15814431 PMID:23263490

Disease: POLD1-related polyposis and colorectal cancer syndrome
Identifier: MONDO:0012953
